GO term: aralkylamine N-acetyltransferase activity
Species: Mus musculus
Database: Gene Ontology annotations
Description: Catalysis of the reaction: a 2-arylethylamine + acetyl-CoA = an N-acetyl-2-arylethylamine + CoA + H+.
Identifier: GO:0004059
Parent terms: is a N-acetyltransferase activity
Aspect: molecular function
Evidence codes: IBA biological aspect of ancestor; IEA electronic annotation; ISO sequence orthology; ISS sequence or structural similarity

Genes annotated directly (1):
- Aanat (arylalkylamine N-acetyltransferase): enables, IEA; ISS; IBA; ISO
